microRNA set: Androgen biosynthesis
Species: Homo sapiens
Database: miEAA, miRPathDB Reactome mature

microRNAs (3):
hsa-miR-4481 hsa-miR-4745-5p hsa-miR-5010-3p
